Relations of Homo sapiens CCDC187 in curated interaction databases, through Pathway Commons

CCDC187 interacts with ACTN2 (BioGRID) [PMID 32296183]; ANKRD28 (BioGRID) [PMID 32296183]; AP2B1 (BioGRID) [PMID 32296183]; ASB15 (BioGRID) [PMID 32296183]; BICD2 (BioGRID) [PMID 32296183]; CARD10 (BioGRID) [PMID 32296183]; CBY2 (BioGRID) [PMID 32296183]; CCDC102B (BioGRID) [PMID 32296183]; CCDC136 (BioGRID) [PMID 32296183]; CCNDBP1 (BioGRID) [PMID 32296183]; CDR2 (BioGRID) [PMID 32296183]; CDR2L (BioGRID) [PMID 32296183]; CEP63 (BioGRID) [PMID 32296183]; CEP70 (BioGRID) [PMID 32296183]; COG6 (BioGRID) [PMID 32296183]; CRACR2B (BioGRID) [PMID 32296183]; CSNK2B (BioGRID) [PMID 32296183]; CYSRT1 (BioGRID) [PMID 32296183]; DDX17 (BioGRID) [PMID 32296183]; DEUP1 (BioGRID) [PMID 32296183]; EFS (BioGRID) [PMID 32296183]; FRYL (BioGRID) [PMID 32296183]; FSD2 (BioGRID) [PMID 32296183]; FXR1 (BioGRID) [PMID 32296183]; GOLGA2 (BioGRID) [PMID 32296183].
CCDC187 interacts with GOLGA6A (BioGRID) [PMID 32296183]; GOLGA6L9 (BioGRID) [PMID 32296183]; GRIPAP1 (BioGRID) [PMID 32296183]; HMBOX1 (BioGRID) [PMID 32296183]; HNRNPK (BioGRID) [PMID 32296183]; HOMER3 (BioGRID) [PMID 32296183]; HOMEZ (BioGRID) [PMID 32296183]; HOOK2 (BioGRID) [PMID 32296183]; HSF2BP (BioGRID) [PMID 32296183]; IKZF3 (BioGRID) [PMID 32296183]; INSC (BioGRID) [PMID 32296183]; KHDRBS3 (BioGRID) [PMID 32296183]; KIFC3 (BioGRID) [PMID 32296183]; KRT15 (BioGRID) [PMID 32296183]; KRT27 (BioGRID) [PMID 32296183]; KRT31 (BioGRID) [PMID 32296183]; KRT32 (BioGRID) [PMID 32296183]; KRTAP6-1 (BioGRID) [PMID 32296183]; LZTS1 (BioGRID) [PMID 32296183]; LZTS2 (BioGRID) [PMID 32296183]; MAGEA6 (BioGRID) [PMID 32296183]; MCC (BioGRID) [PMID 32296183]; MDFI (BioGRID) [PMID 32296183]; MID2 (BioGRID) [PMID 32296183]; MKRN3 (BioGRID) [PMID 32296183].
CCDC187 interacts with MSS51 (BioGRID) [PMID 32296183]; MTUS2 (BioGRID) [PMID 32296183]; NAB2 (BioGRID) [PMID 32296183]; NCKIPSD (BioGRID) [PMID 32296183]; PICK1 (BioGRID) [PMID 32296183]; PLEKHG4 (BioGRID) [PMID 32296183]; PNMA1 (BioGRID) [PMID 32296183]; PNMA3 (BioGRID) [PMID 32296183]; PRKAR1B (BioGRID) [PMID 32296183]; RHOC (BioGRID) [PMID 31871319]; RINT1 (BioGRID) [PMID 32296183]; SORBS3 (BioGRID) [PMID 32296183]; SSX2IP (BioGRID) [PMID 32296183]; STK38L (IntAct) [PMID 30108113]; TFIP11 (BioGRID) [PMID 32296183]; TRAF1 (BioGRID) [PMID 32296183]; TRAF2 (BioGRID) [PMID 32296183]; TRIM27 (BioGRID) [PMID 32296183]; TRIP6 (BioGRID) [PMID 32296183]; USHBP1 (BioGRID) [PMID 32296183]; VIM (BioGRID) [PMID 32296183]; VPS52 (BioGRID) [PMID 32296183]; ZRANB1 (BioGRID) [PMID 32296183].